# PMC3781103-pone.0074993.s010.xlsx-a 231- RNA-seq UP-Table S8

Organism: Homo sapiens
Source: Enrichr library Rummagene signatures
Set type: gene sets mined from supplementary tables of open-access papers
Resource: https://rummagene.com/

Labelled up (2004):
AAK1, AAMP, AARD, ABCF1, ABCF3, ABHD4, ABHD8, ABI1, ABTB2, ACAP2, ACBD3, ACBD5, ACD, ACIN1, ACKR3, ACLY, ACOT13, ACP1, ACSL3, ACTA2, ACTN1, ACTR10, ACTR3, ACTR3B, ACYP1,
ADAM10, ADAP2, ADH5, ADIPOR1, ADM, ADPGK, ADPRS, ADSL, AEBP1, AFDN, AGPS, AHNAK, AHNAK2, AHSA1, AIFM1, AIFM2, AIG1, AK1, AK2, AKIRIN1, AKR7A2, AKR7A3, AKR7L, AKT1S1, AKT2,
ALDH1A3, ALDH1B1, ALKBH2, AMD1, AMIGO2, ANGPTL2, ANKH, ANKIB1, ANKLE2, ANKRD13C, ANKRD17, ANKRD28, ANP32A, ANP32CP, ANP32E, ANTKMT, ANTXR1, ANTXR2, ANXA1, ANXA4, AP1AR, AP1S3, AP2B1, AP3D1, APEX1,
APIP, APLN, APMAP, APOL1, APOL2, APOL3, APOL4, APOL6, APP, AQP1, AQP5, ARCN1, ARF6, ARFGAP3, ARFIP2, ARGLU1, ARHGAP21, ARHGAP5, ARHGEF1, ARHGEF19, ARHGEF3, ARHGEF37, ARHGEF5, ARHGEF9, ARID2,
ARID4B, ARIH1, ARL16, ARL3, ARL4C, ARL6IP4, ARL6IP6, ARL8A, ARL8B, ARMC10, ARMCX1, ARNT, ARPC5, AS3MT, ASB13, ASCC1, ASCC3, ASS1, ATF1, ATF3, ATF5, ATG101, ATG3, ATIC, ATL1,
ATL3, ATP10A, ATP10D, ATP1A1, ATP2B4, ATP5MG, ATP5MGL, ATP6AP2, ATP6V0A1, ATP8B2, B3GALT6, B3GNT2, B4GALT1, B4GALT2, BABAM1, BABAM2, BAG2, BAMBI, BARX2, BATF, BAX, BBX, BCAS2, BCAT2, BCCIP,
BCKDHB, BCL2L12, BCL2L13, BCL7B, BEX3, BFAR, BICRAL, BLOC1S5, BLVRA, BMF, BMP8A, BMP8B, BMPR2, BNIP3, BNIP3L, BNIPL, BOD1, BOD1L2, BOLA1, BOLA3, BPGM, BPNT1, BRD2, BRD7, BRI3,
BRK1, BSCL2, BTBD3, BTG3, BTN2A1, BTN2A2, BTN2A3P, BUB1, BUB3, BUD13, BUD23, C1GALT1, C1QA, C1QB, C1QC, C1QTNF1, C1RL, C1S, C3AR1, CAAP1, CACYBP, CADM1, CALD1, CALM3, CALU,
CAMLG, CAMSAP2, CAP1, CAP2, CAPG, CAPN7, CAPZA2, CARD19, CARD6, CARHSP1, CASP6, CASP8AP2, CAV1, CAVIN1, CAVIN3, CBLB, CBR3, CBX4, CBX6, CBX7, CBY1, CCDC102A, CCDC107, CCDC117, CCDC12,
CCDC124, CCDC137, CCDC167, CCDC174, CCDC50, CCDC82, CCDC85B, CCL2, CCL5, CCL8, CCNE1, CCNG1, CCNG2, CCR1, CD109, CD14, CD151, CD164, CD2AP, CD2BP2, CD53, CD59, CD63, CD68, CD74,
CD86, CD9, CD93, CD99, CDC123, CDC20, CDC37, CDC37L1, CDC40, CDC42, CDC42EP4, CDC42EP5, CDC45, CDC50A, CDCA4, CDCA7, CDH1, CDH3, CDIP1, CDIPT, CDK19, CDK2, CDK5RAP3, CDK9, CDKAL1,
CDKN1A, CDKN1B, CDKN2A, CDKN2B, CDKN2C, CDV3, CEBPB, CEBPZ, CEMIP2, CENPN, CENPT, CENPW, CEP104, CEP170, CEP63, CEP70, CERCAM, CERS5, CES2, CFAP20, CFAP97, CFDP1, CFL2, CFLAR, CGAS,
CHI3L1, CHID1, CHMP4B, CHMP4BP1, CHN1, CHRAC1, CHST12, CHST3, CHSY1, CHTOP, CIAO2B, CIART, CINP, CIRSR, CISD2, CITED4, CKAP4, CLCC1, CLDND1, CLEC11A, CLEC5A, CLEC7A, CLIC1, CLIC4, CLIP1,
CLMP, CLN6, CLPTM1L, CMPK1, CMTM7, CMTM8, CNBP, CNDP2, CNN2, CNN3, CNPPD1, CNPY3, CNTROB, COA3, COA6, COA7, COG4, COG6, COL11A1, COL12A1, COL1A2, COL4A2, COL6A3, COL8A1, COL8A2,
COL9A2, COLEC12, COLGALT1, COMMD5, COPZ1, COPZ2, COQ2, CORO1C, COX20, COXFA4L2, CP, CPSF2, CPSF6, CPSF7, CPVL, CRABP1, CRABP2, CREB1, CREBZF, CRELD2, CRIM1, CRISPLD1, CRK, CRTC2, CRYZ,
CSGALNACT2, CSNK1A1, CSRP2, CST3, CTHRC1, CTIF, CTNNBL1, CTNND1, CTSA, CTSB, CTSC, CTSL, CTSV, CTTNBP2NL, CTU1, CUEDC2, CUL4B, CUTA, CXADR, CXCL16, CXXC4, CYB5R1, CYB5R3, CYBA, CYBC1,
CYBRD1, CYRIB, CYTH2, CYTH3, DAB2IP, DACT1, DAGLB, DAPK3, DAPP1, DAZAP1, DBI, DBNL, DBR1, DBT, DCAKD, DCBLD1, DCTN2, DCTN3, DCUN1D3, DDA1, DDAH1, DDAH2, DDB1, DDIT3, DDIT4,
DDX23, DDX24, DDX39B, DDX50, DDX55, DEF8, DEK, DENND2D, DENND5A, DENR, DEPP1, DESI2, DFFA, DGCR6, DGCR6L, DGCR8, DHODH, DHRS1, DHX16, DHX36, DHX38, DKC1, DLAT, DMAC1, DMAC2,
DMWD, DNAAF2, DNAJA3, DNAJB11, DNAJB2, DNAJB4, DNAJC1, DNAJC11, DNAL4, DNASE2, DNLZ, DNPH1, DOHH, DOLK, DPM2, DPM3, DPY30, DPYSL3, DR1, DRAM1, DSC2, DSE, DSG2, DTD2, DTX3,
DTX3L, DUSP14, DUSP23, DYNC2I1, DYNLRB1, DYNLT1, DYRK1A, DYRK3, DZANK1, E2F3, EBP, ECD, ECI2, EDARADD, EDEM1, EDF1, EDIL3, EDN2, EEF1A1, EEF1A1P5, EEF1AKMT1, EEF1AKMT2, EEF1B2, EEF1G, EEF2,
EFEMP1, EFHD1, EFHD2, EFNA1, EFNA4, EFR3A, EGLN1, EHBP1, EHBP1L1, EHHADH, EIF2AK1, EIF2AK2, EIF2S1, EIF3B, EIF3D, EIF4A3, EIF4E, EIF4EBP1, EIF4G1, EIF5A, EIF5AL1, EIF6, ELF5, ELK1, ELN,
ELOC, ELOF1, ELP5, EMC10, EMC4, EMC6, EMD, EMILIN2, EML2, EML4, EMP1, EMP3, ENAH, ENTR1, EPDR1, ERAP1, ERCC5, ERF, ERG28, ERLEC1, ESYT2, ETS1, ETV3, ETV6, EVL,
EWSR1, EXOSC1, EXOSC3, EXOSC4, EXOSC5, EXT1, EXTL1, EXTL2, EZR, F13A1, FADS1, FAHD1, FAM114A1, FAM162A, FAM168B, FAM177A1, FAM180A, FAM234A, FAM241B, FAM32A, FAM50A, FAM76A, FAM91A1, FAT1, FBLIM1,
FBLN2, FBXL6, FBXO10, FBXO11, FBXO42, FBXW4, FCF1, FCGR3A, FCGR3B, FCGRT, FCHSD2, FEN1, FERMT2, FEZ2, FIBP, FKBP10, FKBP14, FKBP2, FKBP7, FKBP8, FKBP9, FLNA, FLNB, FLOT1, FMO2,
FMR1, FN1, FN3KRP, FNBP1L, FNDC3B, FNDC4, FOSL2, FOXN3, FRG1, FRRS1, FSTL3, FUBP1, FUBP3, FURIN, FUZ, FXR2, FXYD5, FYTTD1, FZD1, FZD7, FZD8, GABPB2, GADD45A, GALK1, GALNT11,
GALNT18, GALNT2, GANAB, GAPDH, GAR1, GAS6, GATAD1, GATAD2A, GBE1, GBP1, GBP2, GBP3, GCLM, GFOD2, GGA2, GGNBP2, GIGYF2, GIPC1, GJA5, GLB1, GLIPR1, GLIPR2, GLRX5, GLS, GLTP,
GLYR1, GMPS, GNA13, GNAI1, GNAI3, GNAQ, GNB1, GNB4, GNE, GNL1, GNL2, GNPAT, GNPTG, GNS, GOLGA7, GOLIM4, GOLM1, GON7, GOPC, GORASP2, GPATCH1, GPATCH11, GPATCH3, GPD2, GPKOW,
GPM6B, GPNMB, GPRIN2, GPS2, GPX8, GRB2, GREM1, GRHPR, GRINA, GRK5, GSDMC, GSTK1, GSTM3, GTF2A1, GTF2E2, GTF2F1, GTF2H5, GTF3C3, GTF3C6, GTPBP10, GTPBP2, GTPBP6, GTPBP8, GTSE1, GUSB,
H1-0, H1-10, H2AC4, H2AC8, H3-3A, H3-5, H4C1, H4C11, H4C12, H4C13, H4C14, H4C15, H4C16, H4C2, H4C3, H4C4, H4C5, H4C6, H4C8, H4C9, HAGH, HAPLN3, HAUS1, HBS1L, HCFC1R1,
HDAC1, HDLBP, HEATR5A, HENMT1, HEPH, HERC3, HERC6, HEXB, HEXIM1, HIGD2A, HIGD2B, HILPDA, HIPK3, HLCS, HM13, HMGB2, HMGB3, HMGN1, HMGN3, HNRNPA0, HNRNPA1, HNRNPA1L2, HNRNPA1L3, HNRNPA2B1, HNRNPA3,
HNRNPC, HNRNPCL1, HNRNPCL2, HNRNPCL4, HNRNPH3, HNRNPK, HNRNPL, HNRNPLL, HNRNPM, HNRNPU, HNRNPUL2, HP1BP3, HPRT1, HPS3, HPS5, HRAS, HRCT1, HS6ST1, HSD17B14, HSD17B6, HSP90AA1, HSP90AA4P, HSP90AB1, HSP90AB3P, HSP90B1,
HSP90B2P, HSPA13, HSPA1A, HSPB1, HSPBP1, HSPE1, HSPG2, HSPH1, HTATIP2, HTRA1, HUS1, HUWE1, ID4, IER3, IFI27, IFI27L1, IFI27L2, IFI30, IFI35, IFI44, IFI44L, IFIH1, IFIT1, IFIT1B, IFIT2,
IFIT3, IFITM2, IFITM3, IFNAR1, IFNAR2, IFNGR1, IFRD1, IFT22, IFT27, IFT52, IGFBP2, IGFBP3, IGFBP5, IGFBP7, IL10RB, IL17RA, IL1B, IL1RN, IL34, ILRUN, IMPA2, IMPACT, IMPDH1, INHBA, INO80B,
INO80E, INPP5E, INSIG2, IPO5, IRAK1, IRF2BPL, IRF3, IRF6, IRX1, ISCA2, ISCU, ISG15, ISG20L2, ISY1, ISY1-RAB43, ITGA6, ITGAV, ITGB1, ITGBL1, ITPKB, IWS1, JAG2, JCAD, JDP2, JOSD1,
JOSD2, JPT1, KANK1, KANK2, KAT8, KATNA1, KATNAL1, KCNE3, KCNK5, KCTD10, KCTD11, KCTD15, KCTD2, KDELR3, KDM2A, KDM3A, KDM4C, KDM5A, KDM5C, KDSR, KEAP1, KIAA2013, KIF2C, KIF3A, KIF5B,
KIFBP, KIFC2, KLF15, KLF6, KLHDC3, KLHL18, KLHL36, KLHL9, KLK5, KLK6, KMT2A, KMT2C, KMT5A, KMT5B, KPNB1, KRCC1, KRT10, KRT16, KRT17, KRT23, KRT80, KTN1, KXD1, LACTB2, LAGE3,
LAMA4, LAMB3, LAMC2, LAMTOR3, LANCL1, LAP3, LAPTM5, LARP6, LATS2, LBH, LDAF1, LDB1, LEMD2, LETMD1, LGALS1, LGALS8, LIG4, LIMK2, LIMS1, LIN37, LIPA, LIX1L, LLPH, LMAN2, LMBR1,
LMBRD1, LMCD1, LMNA, LMOD1, LNPK, LOXL2, LPCAT2, LPP, LRCH3, LRRC14, LRRC42, LRRC57, LRRC8B, LRRCC1, LRRFIP1, LRRFIP2, LRWD1, LSM12, LSM14A, LSP1, LSR, LTBP1, LUC7L2, LY6E, LY6K,
LY75, LY75-CD302, LYRM7, LZTS2, MAD2L2, MAF, MAF1, MAGOHB, MAGT1, MAN1A2, MANEA, MAOB, MAP2K7, MAP3K13, MAP3K2, MAP7D1, MAPK1, MAPKAP1, MAPRE2, MARVELD1, MAT2A, MAX, MB21D2, MBIP, MBOAT7,
MBP, MBTPS1, MCAM, MCAT, MCM7, MCMBP, MCRIP1, MCUB, MDFI, MDFIC, MDK, ME2, MEA1, MEAF6, MED10, MED15, MED20, MED22, MED29, MED30, MED6, MEF2A, MELTF, MEMO1, MET,
METRNL, METTL14, MEX3B, MEX3C, MEX3D, MFAP2, MFAP5, MFGE8, MGAT2, MGAT4B, MGAT5, MGST3, MICAL1, MICALL1, MICOS10-NBL1, MICU1, MID1IP1, MIGA1, MIIP, MIMS1, MINDY2, MIPEP, MIX23, MKNK2, MKRN2,
MLEC, MLLT11, MMP14, MNDA, MOAP1, MOB3B, MOB4, MOCS2, MORC2, MORN2, MPC2, MPHOSPH10, MPI, MPLKIP, MPV17, MPZL2, MR1, MRAS, MRGBP, MRPL12, MRPL14, MRPL16, MRPL22, MRPL24, MRPL32,
MRPL39, MRPL51, MRPL52, MRPL53, MRPS14, MRPS18B, MRPS24, MRPS25, MRPS28, MSH2, MSI2, MSR1, MSRB3, MT1X, MT2A, MTAP, MTCH1, MTF1, MTMR14, MTR, MTSS2, MTX2, MUS81, MVP, MX1,
MX2, MXI1, MXRA7, MYADM, MYDGF, MYL12A, MYL12B, MYL6B, MYL9, MYLK, MYO1E, MYO6, MYOF, MYORG, MZT1, MZT2A, MZT2B, NAA11, NAA30, NAB2, NABP1, NABP2, NAGK, NAMPT, NANS,
NAPA, NAPEPLD, NAT14, NAT9, NAXE, NBEAL1, NBL1, NCAPD2, NCBP2, NCBP2L, NCF2, NCK1, NCK2, NCOA3, NCOA5, NCS1, NCSTN, NDC80, NDRG1, NDRG2, NDUFA12, NDUFB3, NDUFB6, NDUFB8, NDUFC2,
NDUFC2-KCTD14, NDUFS1, NDUFS6, NECAP2, NECTIN1, NEK4, NEK7, NES, NET1, NF2, NFE2L1, NFE2L2, NFKB1, NFKBIB, NFKBIE, NFKBIL1, NFX1, NFYC, NGRN, NIPA1, NISCH, NIT2, NKIRAS1, NKIRAS2, NMB,
NME4, NME7, NMI, NNT, NOAZFP, NOMO1, NOMO2, NOMO3, NOP53, NOSIP, NPLOC4, NPR3, NRARP, NRAS, NRBF2, NRBP1, NRBP2, NRF1, NRP1, NRP2, NRSN2, NSA2, NSD3, NSFL1C, NSL1,
NSMCE3, NT5C, NT5C2, NT5C3A, NT5C3B, NT5E, NTAN1, NUCB1, NUCB2, NUCKS1, NUDC, NUDCD2, NUDT14, NUDT5, NUDT9, NUMB, NUP153, NUP155, NUP54, NUP62, NUPR1, NYNRIN, OAS1, OASL, OBSL1,
OCIAD2, OGA, OGDH, OLA1, OPA1, OS9, OSBP, OSBPL1A, OTUD5, OVCA2, OVOL2, OXA1L, P3H4, P4HA1, P4HA2, PACSIN2, PACSIN3, PAGR1, PALLD, PAM16, PAPOLA, PAPSS1, PAQR3, PAQR7, PARN,
PARP1, PARP14, PARVA, PATL1, PBDC1, PBX1, PCBD1, PCBP2, PCIF1, PCNP, PCSK1N, PCSK7, PCYOX1, PCYT1A, PDCD2, PDCD4, PDCD5, PDCD7, PDGFB, PDGFC, PDHA1, PDIA4, PDLIM3, PDLIM5, PDLIM7,
PDXDC1, PDXDC2P, PEA15, PEBP1, PER3, PES1, PEX12, PFDN6, PFKM, PFKP, PFN2, PGAM1, PGAM4, PGAP1, PGPEP1, PHETA2, PHF20, PHF20L1, PHLDA1, PHLDB1, PHPT1, PI4KB, PIGK, PIGT, PIH1D1,
PIK3R3, PIP4K2A, PIP5K1A, PITPNB, PJA1, PJA2, PKN1, PKN2, PKP4, PLAAT3, PLAU, PLAUR, PLCG1, PLD3, PLEC, PLEKHA3, PLEKHA4, PLEKHB2, PLEKHF1, PLEKHG1, PLEKHO1, PLEKHS1, PLGRKT, PLIN2, PLOD1,
PLOD2, PLOD3, PLP2, PLRG1, PLS3, PLSCR1, PLTP, PM20D2, PMAIP1, PMEPA1, PMM1, PMP22, PMPCB, PMVK, PNKP, PNMA8A, PNO1, PNPLA8, POFUT1, POFUT4, POGLUT3, POLD1, POLD2, POLDIP3, POLE3,
POLH, PPFIBP1, PPHLN1, PPID, PPIG, PPM1B, PPM1F, PPM1G, PPM1M, PPP1CB, PPP1CC, PPP1R12C, PPP1R13L, PPP1R14A, PPP1R14B, PPP1R18, PPP2R5C, PPP4C, PPP6R1, PPP6R2, PQBP1, PRDX3, PRDX5, PRELID1, PRKACA,
PRKAR1A, PRKAR2A, PRKAR2B, PRKCD, PRKCI, PRKX, PRKY, PRMT2, PRMT3, PROS1, PRPS1, PRPS2, PRPSAP2, PRRC1, PRRG4, PRRX1, PRSS23, PRXL2A, PRXL2C, PSAP, PSMA4, PSMA6, PSMB9, PSMC1, PSMC2,
PSMC4, PSMC6, PSMD13, PSMD14, PSMD2, PSMD4, PSMG1, PTBP3, PTGR2, PTK7, PTMS, PTP4A3, PTPA, PTPN12, PTPN18, PTPRF, PTS, PUF60, PURA, PVR, PXMP2, PYCR3, PYGB, PYHIN1, QPCTL,
QRICH1, QSOX1, RAB13, RAB21, RAB23, RAB24, RAB27A, RAB29, RAB33B, RAB34, RAB3IL1, RAB5A, RAB5C, RAB6B, RAB8A, RABGAP1, RABGGTA, RAD21, RAD23B, RALB, RALBP1, RANBP1, RANGRF, RAP1A, RAP2B,
RARRES2, RASA3, RASSF1, RASSF2, RASSF4, RBBP5, RBSN, RBX1, RCC1, RCCD1, RCN2, RCN3, RCOR3, RDH11, RECK, REEP4, RELL1, REPS1, RETREG2, RETREG3, RGCC, RGP1, RGS19, RHEB, RHOA,
RHOBTB1, RHOC, RHOG, RIC1, RILPL1, RIOK3, RIPK1, RITA1, RMI2, RND3, RNF114, RNF115, RNF166, RNF19B, RNF26, RNF34, RNF7, ROCK2, ROMO1, RORA, RP2, RPF2, RPL18A, RPL23A, RPL35A,
RPL39L, RPL7, RPLP0, RPLP0P6, RPP25L, RPP38, RPS20, RPS21, RPS6, RPS6KA3, RRAGA, RRAGD, RRAS, RSAD2, RSF1, RSL1D1, RSRP1, RSU1, RTL8A, RTL8B, RTL8C, RUFY1, RUNDC1, RUSC2, S100A1,
S100A10, SACK1H, SAE1, SAFB2, SAMM50, SAMTOR, SAP30BP, SAR1A, SARS2, SART1, SART3, SAV1, SAYSD1, SBF1, SBF2, SCAF1, SCNM1, SCO2, SCP2, SCRIB, SCRN1, SDC1, SDC2, SDC4, SDE2,
SDF2L1, SDF4, SDHAF3, SDHAF4, SEC11A, SEC11C, SEC13, SEC22C, SEC23A, SEC23B, SEC24C, SEC31A, SEC61A1, SEC61A2, SEC63, SECTM1, SEH1L, SEPHS1, SERF1A, SERF1B, SERPINB5, SERPING1, SETD3, SF3B1, SF3B4,
SFXN3, SGCB, SGCE, SGMS2, SH3BP5, SH3KBP1, SH3PXD2B, SH3YL1, SHARPIN, SHC1, SHFL, SHISA4, SIAH2, SINHCAF, SIRAL1, SIRT1, SIRT2, SIX5, SKOR2, SLAIN2, SLC15A3, SLC15A4, SLC17A5, SLC20A2, SLC24A3,
SLC25A12, SLC25A25, SLC25A28, SLC25A51, SLC25A52, SLC29A1, SLC2A1, SLC33A1, SLC35A2, SLC35A4, SLC35B3, SLC39A7, SLC41A1, SLC66A2, SLC7A7, SLFN12, SLFN12L, SLU7, SMAD7, SMARCA1, SMARCA2, SMARCB1, SMARCC1, SMARCC2, SMARCD1,
SMARCD3, SMARCE1, SMO, SMPD1, SMPD4, SMS, SMU1, SND1, SNN, SNRNP35, SNRNP48, SNRNP70, SNRPC, SNRPD3, SNRPE, SNTB1, SNUPN, SNURF, SNW1, SNX12, SNX2, SNX27, SNX6, SNX7, SNX9,
SORBS1, SORBS2, SORT1, SOS1, SOSTDC1, SOX10, SOX4, SP100, SP3, SPAST, SPATS2, SPATS2L, SPC25, SPECC1L, SPEN, SPG21, SPI1, SPP1, SPSB1, SQLE, SRC, SRP19, SRSF11, SRSF7, SRSF9,
SS18, SSB, SSNA1, SSR1, SSX2IP, ST6GALNAC6, ST8SIA6, STAC2, STAT1, STAT2, STAT5B, STAT6, STC2, STIM1, STIP1, STK17B, STK25, STMN1, STOM, STPG1, STRN4, STX2, STX4, STX7, STXBP3,
SUGP1, SUGT1, SULF2, SUMF2, SUMO1, SUMO2, SUN2, SUPT5H, SURF2, SVBP, SVIL, SWAP70, SYDE1, SYNE3, SYNJ2, SYNM, SYNPO, SYT11, TAB1, TAB2, TAB3, TADA2A, TAGLN2, TAOK2, TAOK3,
TAPBPL, TARDBP, TASOR2, TBC1D17, TBC1D23, TBC1D2B, TBCB, TBCD, TBL1X, TBL1XR1, TBL1Y, TBX3, TCEA3, TCEAL9, TCN2, TEAD1, TEAD2, TECR, TEF, TEX261, TEX30, TFAM, TFAP4, TFCP2L1, TFDP1,
TFDP3, TFE3, TFIP11, TFPT, TFRC, TGFB1, TGFBI, TGFBR1, THAP7, THBS1, THBS2, THEMIS2, THOC1, THOC6, THRAP3, THY1, THYN1, TIGAR, TIGD5, TIMM17B, TIMM22, TIMM50, TIMMDC1, TIMP1, TIMP2,
TIMP3, TINF2, TJP1, TK2, TLE3, TLR2, TM2D2, TM2D3, TM4SF1, TM7SF3, TM9SF4, TMBIM1, TMCC1, TMED1, TMED2, TMED9, TMEM101, TMEM106C, TMEM109, TMEM123, TMEM139, TMEM14A, TMEM168, TMEM18, TMEM186,
TMEM219, TMEM242, TMEM248, TMEM258, TMEM38A, TMEM38B, TMEM43, TMEM45A, TMEM47, TMEM50B, TMEM51, TMEM9B, TMUB2, TNC, TNFAIP6, TNFRSF1A, TNFSF13, TNFSF15, TNIP1, TNRC6B, TOMM5, TOMM6, TOMM70, TOPORS, TOR1AIP1,
TOR1B, TOR4A, TOX4, TP53I13, TPD52L2, TPGS1, TPGS2, TPM1, TPM2, TPM3, TPM4, TPR, TPRA1, TPRG1L, TRA2B, TRAF2, TRAM2, TRAPPC1, TRAPPC3, TRAPPC4, TREX2, TRIB2, TRIM21, TRIM29, TRIM59,
TRIM67, TRIM8, TRIP12, TRIR, TRPS1, TSLIG1, TSLIG3A, TSNAX, TSPAN14, TSPAN15, TSPAN3, TSPAN33, TSPO, TSPYL2, TTC22, TTC27, TTC3, TTC39B, TTLL5, TUBA1A, TUBA1B, TUBB2A, TUBB2B, TUBB6, TUBD1,
TUBG2, TULP3, TUSC1, TWF2, TWSG1, TXN2, TXNDC5, TXNL4A, TXNL4B, UACA, UAP1, UBA2, UBA52, UBALD1, UBASH3B, UBE2D3, UBE2E1, UBE2E2, UBE2E3, UBE2G2, UBE2H, UBE2J2, UBE2K, UBE2R2, UBE2S,
UBE2V2, UBFD1, UBP1, UBXN7, UCHL5, UCK2, UFD1, UGDH, UGGT1, UHRF2, ULK4, UNC5B, UPK3BL1, UQCC2, UQCC4, URI1, URM1, USB1, USE1, USF2, USP1, USP16, USP18, USP41P, USP5,
UTP23, UTP3, UTP4, VAMP2, VAMP8, VANGL2, VAT1, VCAM1, VDAC3, VDR, VEGFA, VEZT, VGLL1, VGLL4, VIM, VIPAS39, VKORC1, VKORC1L1, VPS26C, VPS28, VPS29, VPS41, VPS45, VPS4A, VPS4B,
VPS72, VRK2, VSNL1, VTCN1, VTI1B, WAC, WBP1, WDFY1, WDHD1, WDR20, WDR45B, WIPF1, WNK1, WWTR1, XPO1, XYLT1, YES1, YIF1A, YKT6, YME1L1, YTHDC1, ZBTB10, ZBTB18, ZBTB2, ZBTB20,
ZBTB22, ZBTB43, ZBTB9, ZC3H14, ZC3H15, ZC3H18, ZC3HC1, ZCCHC17, ZDHHC18, ZDHHC7, ZFTRAF1, ZFYVE1, ZFYVE21, ZHX2, ZMAT2, ZMAT3, ZMYM4, ZMYND11, ZNF219, ZNF267, ZNF274, ZNF358, ZNF410, ZNF428, ZNF444,
ZNF507, ZNF512, ZNF513, ZNF524, ZNF526, ZNF532, ZNF574, ZNF579, ZNF638, ZNF655, ZNF664, ZNF672, ZNF696, ZNF768, ZNF787, ZNF830, ZNF836, ZNF839, ZNF841, ZNG1A, ZNG1B, ZNG1C, ZNG1E, ZNG1F, ZNHIT3,
ZNRD2, ZPR1, ZSCAN18, ZZZ3

Study: PMC3781103
